Sneddon syndrome
Homo sapiens, Rat Genome Database disease ontology annotations

An artery disease that is characterized by onset of livedo reticularis in the second decade and onset of cerebrovascular disease in early adulthood and that has material basis in compound heterozygous mutation in the CECR1 gene (ADA2) on chromosome 22q11.

Identifier: DOID:13096
Synonyms: Ehrmann-Sneddon syndrome; idiopathic livedo reticularis with systemic involvement; livedo racemosa-cerebrovascular accident syndrome; livedo reticularis and cerebrovascular accidents; livedo reticularis, systemic involvement; SNDNS
Parent terms: is a artery disease; is a syndrome; is a cerebrovascular disease; is a vascular skin disease
Evidence codes: EXP inferred from experiment; IAGP association of genotype and phenotype

Genes annotated directly (2):
- NOTCH3 (notch receptor 3): IAGP from ClinVar PMID:17879445
- ADA2 (adenosine deaminase 2): EXP from CTD; IAGP from ClinVar; IAGP from OMIM; 12 more
